# histone H3K36me2/H3K36me3 demethylase activity

Organism: Bos taurus
Source: Gene Ontology annotations
Aspect: molecular function
Evidence codes: IEA electronic annotation

Catalysis of the removal of a methyl group from a tri- or a dimethyl-lysine residue at position 36 of the histone H3 protein. This is a dioxygenase reaction that is dependent on Fe(II) and 2-oxoglutarate.

Genes annotated directly (1):
- KDM4A (lysine demethylase 4A): enables, IEA

Identifier: GO:0140681
Synonyms: histone H3-tri/dimethyl-lysine-36 demethylase activity
Parent terms: is a histone H3K36 demethylase activity
